Organism: Homo sapiens
Source: miEAA, MNDR precursor

microRNAs (9):
- hsa-mir-29b-1
- hsa-mir-133b
- hsa-mir-133a-1
- hsa-mir-214
- hsa-mir-208a
- hsa-mir-21
- hsa-mir-1-1
- hsa-mir-223
- hsa-mir-149

microRNA set: Myocardial infarction susceptibility
